iModulon: SG_1 iModulon
Species: Staphylococcus aureus USA300
Database: iModulonDB, dataset staph_precise165
Function: Single gene
Category: single_gene
Method: independent component analysis of an RNA expression compendium
Expression variance explained: 0.15%

Member genes:
- USA300HOU_RS03490: hypothetical protein
- USA300HOU_RS10430: hypothetical protein
- USA300HOU_RS13720: hypothetical protein
